Organism: Homo sapiens
Source: Enrichr library Rummagene signatures
Set type: gene sets mined from supplementary tables of open-access papers
Resource: https://rummagene.com/

Labelled down (69):
- INHBA (inhibin subunit beta A)
- TFDP1 (transcription factor Dp-1)
- ZFYVE9 (zinc finger FYVE-type containing 9)
- RBL2 (RB transcriptional corepressor like 2)
- CUL1 (cullin 1)
- EP300 (EP300 lysine acetyltransferase)
- PPP2CA (protein phosphatase 2 catalytic subunit alpha)
- SP1 (Sp1 transcription factor)
- MAPK3 (mitogen-activated protein kinase 3)
- RPS6KB1 (ribosomal protein S6 kinase B1)
- AMH (anti-Mullerian hormone)
- TGFB3 (transforming growth factor beta 3)
- GDF5 (growth differentiation factor 5)
- ID3 (inhibitor of DNA binding 3)
- THBS3 (thrombospondin 3)
- RHOA (ras homolog family member A)
- ACVR2B (activin A receptor type 2B)
- TGFB2 (transforming growth factor beta 2)
- SMURF2 (SMAD specific E3 ubiquitin protein ligase 2)
- INHBB (inhibin subunit beta B)
- ID1 (inhibitor of DNA binding 1)
- PPP2CB (protein phosphatase 2 catalytic subunit beta)
- BMP2 (bone morphogenetic protein 2)
- ACVR2A (activin A receptor type 2A)
- TGFB1 (transforming growth factor beta 1)
- NOG (noggin)
- SMURF1 (SMAD specific E3 ubiquitin protein ligase 1)
- CREBBP (CREB binding lysine acetyltransferase)
- SMAD9 (SMAD family member 9)
- SMAD7 (SMAD family member 7)
- BMP7 (bone morphogenetic protein 7)
- THBS2 (thrombospondin 2)
- FST (follistatin)
- PPP2R1A (protein phosphatase 2 scaffold subunit Aalpha)
- TGFBR1 (transforming growth factor beta receptor 1)
- RPS6KB2 (ribosomal protein S6 kinase B2)
- BMPR2 (bone morphogenetic protein receptor type 2)
- E2F5 (E2F transcription factor 5)
- BMP8B (bone morphogenetic protein 8b)
- SMAD2 (SMAD family member 2)
- MAPK1 (mitogen-activated protein kinase 1)
- ZFYVE16 (zinc finger FYVE-type containing 16)
- INHBE (inhibin subunit beta E)
- TFDP3 (transcription factor Dp family member 3)
- CHRD (chordin)
- E2F4 (E2F transcription factor 4)
- NODAL (nodal growth differentiation factor)
- SKP1 (S-phase kinase associated protein 1)
- ACVR1 (activin A receptor type 1)
- BMP6 (bone morphogenetic protein 6)
- SMAD4 (SMAD family member 4)
- SMAD3 (SMAD family member 3)
- BMP8A (bone morphogenetic protein 8a)
- SMAD5 (SMAD family member 5)
- TGFBR2 (transforming growth factor beta receptor 2)
- BMPR1A (bone morphogenetic protein receptor type 1A)
- THBS4 (thrombospondin 4)
- THBS1 (thrombospondin 1)
- ROCK2 (Rho associated coiled-coil containing protein kinase 2)
- ROCK1 (Rho associated coiled-coil containing protein kinase 1)
- RBX1 (ring-box 1)
- ID2 (inhibitor of DNA binding 2)
- ACVRL1 (activin A receptor like type 1)
- TNF (tumor necrosis factor)
- INHBC (inhibin subunit beta C)
- RBL1 (RB transcriptional corepressor like 1)
- SMAD6 (SMAD family member 6)
- LEFTY1 (left-right determination factor 1)
- PPP2R1B (protein phosphatase 2 scaffold subunit Abeta)

Gene list: PMC8058711-thnov11p5831s3.xls-Kegg down-KEGG TGF BETA SIGNALING PATHWAY
Study: PMC8058711
